Organism: Homo sapiens
Source: Harmonizome dataset HMDB Metabolites of Enzymes
Set type: metabolite
Association: protein-metabolite associations by manual literature curation
Measurement: association by literature curation

Genes (34):
- APOA1 (apolipoprotein A1)
- APOA4 (apolipoprotein A4)
- APOA5 (apolipoprotein A5)
- APOB (apolipoprotein B)
- APOC3 (apolipoprotein C3)
- APOE (apolipoprotein E)
- CD36 (CD36 molecule (CD36 blood group))
- CEL (carboxyl ester lipase)
- CES1 (carboxylesterase 1)
- CETP (cholesteryl ester transfer protein)
- CPT1A (carnitine palmitoyltransferase 1A)
- CPT1B (carnitine palmitoyltransferase 1B)
- CPT2 (carnitine palmitoyltransferase 2)
- DGAT1 (diacylglycerol O-acyltransferase 1)
- DGAT2 (diacylglycerol O-acyltransferase 2)
- LIPA (lipase A, lysosomal acid type)
- LIPC (lipase C, hepatic type)
- LIPE (lipase E, hormone sensitive type)
- LIPF (lipase F, gastric type)
- LIPG (lipase G, endothelial type)
- LPL (lipoprotein lipase)
- MGLL (monoglyceride lipase)
- MOGAT1 (monoacylglycerol O-acyltransferase 1)
- MOGAT2 (monoacylglycerol O-acyltransferase 2)
- MOGAT3 (monoacylglycerol O-acyltransferase 3)
- MTTP (microsomal triglyceride transfer protein)
- P4HB (prolyl 4-hydroxylase subunit beta)
- PLB1 (phospholipase B1)
- PNLIP (pancreatic lipase)
- PNLIPRP1 (pancreatic lipase related protein 1)
- PNLIPRP2 (pancreatic lipase related protein 2 (gene/pseudogene))
- PNPLA3 (patatin like domain 3, 1-acylglycerol-3-phosphate O-acyltransferase)
- PNPLA4 (patatin like domain 4, phospholipase and triacylglycerol lipase)
- SLC27A1 (solute carrier family 27 member 1)

Gene set: TG(20:1(11Z)/20:3(5Z,8Z,11Z)/20:4(5Z,8Z,11Z,14Z))
Link: http://www.hmdb.ca/metabolites/HMDB50536
